Organism: Saccharomyces cerevisiae S288C
Source: Gene Ontology annotations
Aspect: biological process
Evidence codes: IBA biological aspect of ancestor; IDA direct assay; IEA electronic annotation; IMP mutant phenotype

Genes annotated directly (21):
- CDC9 (DNA ligase (ATP) CDC9): involved in, IMP PMID:9230305; IEA
- CGI121 (Cgi121p): involved in, IMP PMID:23390378
- EBS1 (Ebs1p): involved in, IMP PMID:23390378
- FOB1 (replication fork barrier binding protein FOB1): involved in, IMP PMID:9078378
- HPR1 (Hpr1p): involved in, IMP PMID:11060033; IMP PMID:3044923
- MEC1 (protein kinase MEC1): involved in, IMP PMID:10511543
- MFT1 (Mft1p): involved in, IMP PMID:11060033
- MHR1 (mitochondrial 54S ribosomal protein mL67 MHR1): involved in, IMP PMID:12198175; IEA
- MSH2 (mismatch repair ATPase MSH2): involved in, IMP PMID:15920474
- MSH3 (mismatch repair protein MSH3): involved in, IMP PMID:15920474
- NAM7 (ATP-dependent RNA helicase NAM7): involved in, IMP PMID:23390378
- NMD2 (Nmd2p): involved in, IMP PMID:23390378
- NSR1 (Nsr1p): involved in, IMP (part of chromosome organization) PMID:33106247
- NUC1 (ribonuclease): involved in, IMP PMID:8087883
- PIF1 (DNA helicase PIF1): involved in, IMP PMID:1849081; IEA
- RAD51 (recombinase RAD51): involved in, IDA PMID:22955832
- RDH54 (DNA-dependent ATPase RDH54): involved in, IMP PMID:16831867
- SOH1 (mediator complex subunit SOH1): involved in, IMP PMID:23390378
- THO2 (Tho2p): involved in, IMP PMID:11060033
- THP2 (Thp2p): involved in, IMP PMID:11060033
- UPF3 (Upf3p): involved in, IMP PMID:23390378

Genes annotated directly: involved in, IEA (14):
- RFA3 (Rfa3p)
- SGS1 (ATP-dependent DNA helicase SGS1)
- SLX4 (Slx4p)
- RFA1 (replication factor A subunit protein RFA1)
- RAD57 (putative DNA-dependent ATPase RAD57)
- RAD52 (recombinase RAD52)
- YKU80 (ATP-dependent DNA helicase YKU80)
- RAD55 (putative DNA-dependent ATPase RAD55)
- RFA2 (Rfa2p)
- SLX1 (endonuclease)
- FLP1
- RAD59 (Rad59p)
- DNL4 (DNA ligase (ATP) DNL4)
- MEI4 (Mei4p)

Genes annotated directly: involved in, IBA (6):
DIN7, EXO1, MKT1, RAD27, TOP3, YEN1

Further genes annotated to more specific terms (202):
ADA2 AHC1 AI1 AI2 AI4 AI5_ALPHA ARP1 ARP8 BFA1 BRE1 BUB1 BUB2 BUB3 BUD32 CBF1 CDC45 CDC5 CDC7 CHD1 CSM2 CST9 CTF18 CTF4 CTI6 DDC1
DMC1 DOA1 DOT1 DOT6 DPB11 DUF1 EAF1 ECM11 ELG1 ESC2 FUN30 GMC2 GON7 HFM1 HMI1 HO HOP1 HOP2 HST3 HST4 HUR1 IES3 IES4 IES5 INO80
IRC11 IRC14 IRC15 IRC16 IRC19 IRC20 IRC4 IRC5 IRC8 IRC9 JNM1 KAE1 KRE29 LRS4 MAD2 MCD1 MCM10 MCM2 MCM21 MCM3 MCM4 MCM5 MCM6 MCM7 MEC3
MEI5 MER1 MGM101 MHF1 MHF2 MLH1 MLH2 MLH3 MMS1 MMS21 MMS22 MMS4 MND1 MND2 MPH1 MRE11 MSC1 MSC3 MSC6 MSC7 MSH4 MSH5 MUS81 NDJ1 NEJ1
NHP10 NSE1 NSE3 NSE4 NSE5 NUM1 NUP188 PCC1 PCH2 PDR10 PDS1 PHO85 POL2 POL32 PPH3 PSF1 PSF2 PSF3 PSY3 RAD1 RAD10 RAD17 RAD24 RAD50 RAD54
RAD6 REC102 REC104 REC107 REC114 REC8 RED1 REV3 RIM4 RMI1 RMR1 RPD3 RSC2 RTT105 RTT109 SAE2 SAE3 SAP30 SCC2 SCEI SDC1 SEM1 SEN1 SHU1 SHU2
SKI8 SLD2 SLD3 SLD5 SLG1 SLT2 SMC3 SMC5 SMC6 SNF12 SNF2 SNF5 SNF6 SNF8 SOK2 SPO11 SPO16 SPO22 SRS2 SWR1 TAH11 TLC1 TOP2 ULS1 UME1
VAM7 VPS1 VPS20 VPS25 VPS28 VPS3 VPS4 VPS41 WSS1 XRS2 YEL077C YIL177C YJL225C YKU70 YLL066C YLL067C YML133C YRF1-1 YRF1-2 YRF1-3 YRF1-4 YRF1-5 YRF1-6 YRF1-7 YRF1-8
ZIP1 ZIP2

GO term: DNA recombination
Any process in which a new genotype is formed by reassortment of genes resulting in gene combinations different from those that were present in the parents. In eukaryotes genetic recombination can occur by chromosome assortment, intrachromosomal recombination, or nonreciprocal interchromosomal recombination. Interchromosomal recombination occurs by crossing over. In bacteria it may occur by genetic transformation, conjugation, transduction, or F-duction.
Identifier: GO:0006310
Parent terms: is a DNA metabolic process
Child terms with annotated genes: meiotic heteroduplex formation (1); recombinational repair (133); mitotic recombination (61); intron homing (5); homologous recombination (73); DNA strand invasion (6); plasmid recombination (1); resolution of DNA recombination intermediates (2); mitochondrion DNA recombination (1)
